# type III interferon-mediated signaling pathway

Organism: Rattus norvegicus
Source: Gene Ontology annotations
Aspect: biological process
Evidence codes: IEA electronic annotation; ISO sequence orthology

The series of molecular signals initiated by type III interferon binding to its receptor on the surface of a target cell, and ending with the regulation of a downstream cellular process, e.g. transcription. Interferon lambda is the only member of the type III interferon found so far.

Genes annotated directly (3):
- Ifng (interferon gamma): involved in, ISO
- Ifngr1 (interferon gamma receptor 1): involved in, ISO
- Ifngr2 (interferon gamma receptor 2): involved in, IEA; ISO

Identifier: GO:0038196
Synonyms: type III interferon signaling pathway; type III interferon-activated signaling pathway
Parent terms: is a interferon-mediated signaling pathway; part of cellular response to type III interferon
